microRNA set: AACUAGA
Species: Mus musculus
Database: miEAA, miRBase Seed family mature

microRNAs (1):
mmu-miR-708-3p
